GO term: heme binding
Species: Canis lupus familiaris
Database: Gene Ontology annotations
Description: Binding to a heme, a compound composed of iron complexed in a porphyrin (tetrapyrrole) ring.
Identifier: GO:0020037
Synonyms: haem binding
Parent terms: is a tetrapyrrole binding
Aspect: molecular function
Evidence codes: IBA biological aspect of ancestor; IEA electronic annotation; ISS sequence or structural similarity

Genes annotated directly (2):
- A0A8I3P9J1: enables, IBA
- CYP2E1 (cytochrome P450 family 2 subfamily E member 1): enables, IEA; ISS; IBA

Genes annotated directly: enables, IEA; IBA (29):
- LOC485255 (hemoglobin subunit epsilon-2)
- CYP21A2 (cytochrome P450c21)
- A0A8I3PRB6
- CYP2F1 (cytochrome P450 family 2 subfamily F member 1)
- LOC484492 (cytochrome P450 2G1)
- LOC609402 (hemoglobin subunit beta-like)
- CYB5B (cytochrome b5 type B (outer mitochondrial membrane))
- CYP2D15 (cytochrome P450 2D)
- CYP2D6
- TDO2 (tryptophan 2,3-dioxygenase)
- HBM (hemoglobin subunit mu)
- CYP2C41 (cytochrome P450 2C41)
- CAT (catalase)
- CYP2J2 (cytochrome P450 family 2 subfamily J member 2)
- CYP2S1 (cytochrome P450 family 2 subfamily S member 1)
- CYP2W1 (cytochrome P450 family 2 subfamily W member 1)
- LOC100855634 (hemoglobin subunit zeta-like)
- LOC610105 (cytochrome P450 2K6-like)
- CYP46A1 (cytochrome P450 family 46 subfamily A member 1)
- CYP2U1 (cytochrome P450 family 2 subfamily U member 1)
- CYP2C18 (cytochrome P450 2C21)
- LOC100688697 (cytochrome P450 2C23-like)
- CYGB (cytoglobin)
- CYP2B6 (cytochrome P450 2B11)
- LOC119865014 (vitamin D 25-hydroxylase)
- HBB
- SUOX (sulfite oxidase)
- HBA
- LOC476453 (cytochrome P450 2F2-like)

Genes annotated directly: enables, IEA (76):
- A0A8I3PEL8
- A0A8I3PI79
- A0A8I3PP56
- A0A8I3S2G2
- CBS (cystathionine beta-synthase)
- CYB5A (cytochrome b5 type A)
- CYB5D2 (cytochrome b5 domain containing 2)
- CYB5R4 (cytochrome b5 reductase 4)
- CYBA (cytochrome b-245 alpha chain)
- CYCS (cytochrome c, somatic)
- CYP11A1 (cytochrome P450 family 11 subfamily A member 1)
- CYP11B1 (cytochrome P450 family 11 subfamily B member 1)
- CYP17A1 (cytochrome P450 family 17 subfamily A member 1)
- CYP1A1 (cytochrome P450 family 1 subfamily A member 1)
- CYP1B1 (cytochrome P450 family 1 subfamily B member 1)
- CYP20A1 (cytochrome P450 family 20 subfamily A member 1)
- CYP24A1 (cytochrome P450 family 24 subfamily A member 1)
- CYP26A1 (cytochrome P450 family 26 subfamily A member 1)
- CYP26B1 (cytochrome P450 family 26 subfamily B member 1)
- CYP26C1 (cytochrome P450, family 26, subfamily C, polypeptide 1)
- CYP27A1 (cytochrome P450 family 27 subfamily A member 1)
- CYP27B1 (cytochrome P450 family 27 subfamily B member 1)
- CYP27C1 (cytochrome P450 family 27 subfamily C member 1)
- CYP2A13 (cytochrome P450 family 2 subfamily A polypeptide 13)
- CYP2A7 (cytochrome P450, family 2, subfamily A, polypeptide 7)
- CYP39A1 (cytochrome P450 family 39 subfamily A member 1)
- CYP3A12 (cytochrome P-450 3A12)
- CYP4A11 (cytochrome P450, family 4, subfamily A, polypeptide 11)
- CYP4A37 (cytochrome P450 4A37)
- CYP4B1 (cytochrome P450 family 4 subfamily B member 1)
- CYP4F22 (cytochrome P450 family 4 subfamily F member 22)
- CYP4V2 (cytochrome P450 family 4 subfamily V member 2)
- CYP4X1 (cytochrome P450 family 4 subfamily X member 1)
- CYP51A1 (cytochrome P450 family 51 subfamily A member 1)
- CYP7A1 (cytochrome P450 family 7 subfamily A member 1)
- CYP7B1 (cytochrome P450 family 7 subfamily B member 1)
- CYP8B1 (cytochrome P450 family 8 subfamily B member 1)
- DGCR8 (DGCR8 microprocessor complex subunit)
- DUOX2 (dual oxidase 2)
- EPX (eosinophil peroxidase)
- FA2H (fatty acid 2-hydroxylase)
- GPAA1 (glycosylphosphatidylinositol anchor attachment 1)
- GUCY1A1 (guanylate cyclase 1 soluble subunit alpha 1)
- GUCY1A2 (guanylate cyclase 1 soluble subunit alpha 2)
- HBQ1 (hemoglobin subunit theta 1)
- HCCS (holocytochrome c synthase)
- IDO1 (indoleamine 2,3-dioxygenase 1)
- IDO2 (indoleamine 2,3-dioxygenase 2)
- JAK2 (Janus kinase 2)
- KCNH7 (potassium voltage-gated channel subfamily H member 7)
- LOC119863926 (cytochrome P450 4F3)
- LOC119868939 (cytochrome P450 3A12-like)
- LOC119875773 (cytochrome P450 3A12-like)
- LOC119876349 (cytochrome P450 3A12-like)
- LPO (lactoperoxidase)
- MB (myoglobin)
- MPO (myeloperoxidase)
- MT-CO1
- NGB (neuroglobin)
- NOS1 (nitric oxide synthase 1)
- NOS2 (nitric oxide synthase 2)
- NOS3 (nitric oxide synthase 3)
- NOX3 (NADPH oxidase 3)
- NOX4 (NADPH oxidase 4)
- NR1D1 (nuclear receptor subfamily 1 group D member 1)
- PGRMC1 (progesterone receptor membrane component 1)
- PTGIS (prostaglandin I2 synthase)
- PTGS1 (prostaglandin-endoperoxide synthase 1)
- PTGS2 (prostaglandin-endoperoxide synthase 2)
- PXDN (peroxidasin)
- PXDNL (peroxidasin like)
- RSAD1 (radical S-adenosyl methionine domain containing 1)
- STC2 (stanniocalcin 2)
- TBXAS1 (thromboxane A synthase 1)
- THAP4 (THAP domain containing 4)
- TPO (thyroid peroxidase)

Genes annotated directly: enables, IBA; IEA (11):
A0A8I3PX37 SDHD FLVCR2 HMOX1 A0A8I3RXM0 ABCB6 FLVCR1 CYB561D2 SLC48A1 HEBP2 HMOX2

Genes annotated directly: enables, IEA; ISS (4):
CYP19A1, CYP1A2, DUOX1, GUCY1B1
